Organism: Mus musculus (genes given as human orthologs)
Source: Harmonizome dataset MPO Gene-Phenotype Associations
Set type: phenotype
Association: gene-phenotype associations from phenotyping studies of knockout mice
Measurement: association by various assays depending on phenotype

Genes (20):
ADAM17 BMP4 CPAP CYP1B1 FOXC1 FOXC2 FOXE3 FOXF2 KERA LGR4 LMX1B LYST PAX6 PRSS56 PXDN SPNS2 TCF7L1 TYR VAV2 ZEB1

Gene list: abnormal aqueous drainage system morphology
any structural anomaly of the structures associated with drainage of the aqueous humor from the eye, that include the trabecular meshwork, Schlemm's canal, the uveoscleral network, and the aqueous veins (Mammalian Phenotype Ontology, MP_0005198)
Link: http://www.informatics.jax.org/searches/Phat.cgi?id=MP:0005198
